AHI1 (Homo sapiens): relations recorded in MSigDB transcription factor motif sets

AHI1 has its expression controlled by ATF2; ATF3; ATF4; CREB1; FOXA1; FOXI1; JUN; MYOD1; TCF3; ZEB1.